# GOBP_NEGATIVE_REGULATION_OF_LYMPHOCYTE_APOPTOTIC_PROCESS

Organism: Homo sapiens
Source: MSigDB 2026.2.Hs, GO biological process

negative regulation of lymphocyte apoptotic process

Members (21):
IL2, ORMDL3, PIP, NOC2L, PRKCQ, ST3GAL1, BCL6, BMP4, CCL5, AURKB, BCL10, TSC22D3, FADD, ARG2, JAK3, MIF, PTCRA, RORC, CD74, IRS2, FOXP1

Exact source: GO:0070229
